Organism: Homo sapiens
Source: DisGeNET, all sources
Class: Finding

Score 0.1 to 0.3 (76):
- KIF1A (kinesin family member 1A)
- BRCA1 (BRCA1 DNA repair associated)
- BRCA2 (BRCA2 DNA repair associated)
- CA2 (carbonic anhydrase 2)
- CASR (calcium sensing receptor)
- CLCN7 (Cl-/H+ antiporter 7)
- COL1A1 (collagen type I alpha 1 chain)
- COL1A2 (collagen type I alpha 2 chain)
- CYP27A1 (cytochrome P450 family 27 subfamily A member 1)
- DCC (DCC netrin 1 receptor)
- DUSP6 (dual specificity phosphatase 6)
- ERCC4 (ERCC excision repair 4, endonuclease catalytic subunit)
- FANCA (FA complementation group A)
- FANCC (FA complementation group C)
- FANCD2 (FA complementation group D2)
- FANCE (FA complementation group E)
- FANCB (FA complementation group B)
- FANCF (FA complementation group F)
- FANCG (FA complementation group G)
- FGF8 (fibroblast growth factor 8)
- FGFR1 (fibroblast growth factor receptor 1)
- GLA (galactosidase alpha)
- GNA11 (G protein subunit alpha 11)
- GNAS (GNAS complex locus)
- HGD (homogentisate 1,2-dioxygenase)
- ANOS1 (anosmin 1)
- MMP13 (matrix metallopeptidase 13)
- NFIX (nuclear factor I X)
- PEPD (peptidase D)
- MAP2K1 (mitogen-activated protein kinase kinase 1)
- PTEN (phosphatase and tensin homolog)
- RAD51 (RAD51 recombinase)
- RAD51C (RAD51 paralog C)
- SCN9A (sodium voltage-gated channel alpha subunit 9)
- SFRP4 (secreted frizzled related protein 4)
- SOX10 (SRY-box transcription factor 10)
- TACR3 (tachykinin receptor 3)
- TYROBP (transmembrane immune signaling adaptor TYROBP)
- XRCC2 (X-ray repair cross complementing 2)
- OFD1 (OFD1 centriole and centriolar satellite protein)
- TNFSF11 (TNF superfamily member 11)
- HESX1 (HESX homeobox 1)
- FGF17 (fibroblast growth factor 17)
- AIFM1 (apoptosis inducing factor mitochondria associated 1)
- HS6ST1 (heparan sulfate 6-O-sulfotransferase 1)
- TCIRG1 (T cell immune regulator 1, ATPase H+ transporting V0 subunit a3)
- SEMA3A (semaphorin 3A)
- MAD2L2 (mitotic arrest deficient 2 like 2)
- FLRT3 (fibronectin leucine rich transmembrane protein 3)
- NSMF (NMDA receptor synaptonuclear signaling and neuronal migration factor)
- UBE2T (ubiquitin conjugating enzyme E2 T)
- SNX10 (sorting nexin 10)
- TREM2 (triggering receptor expressed on myeloid cells 2)
- RETREG1 (reticulophagy regulator 1)
- IL17RD (interleukin 17 receptor D)
- FANCL (FA complementation group L)
- RFWD3 (ring finger and WD repeat domain 3)
- FANCI (FA complementation group I)
- CHD7 (chromodomain helicase DNA binding protein 7)
- WDR11 (WD repeat domain 11)
- NGLY1 (N-glycanase 1)
- FANCM (FA complementation group M)
- NLRC4 (NLR family CARD domain containing 4)
- PROK2 (prokineticin 2)
- WNK1 (WNK lysine deficient protein kinase 1)
- PALB2 (partner and localizer of BRCA2)
- SPRY4 (sprouty RTK signaling antagonist 4)
- BRIP1 (BRCA1 interacting DNA helicase 1)
- SLX4 (SLX4 structure-specific endonuclease subunit)
- KISS1R (KISS1 receptor)
- NLRP3 (NLR family pyrin domain containing 3)
- PROKR2 (prokineticin receptor 2)
- DNAJC21 (DnaJ heat shock protein family (Hsp40) member C21)
- ARL6IP6 (ARF like GTPase 6 interacting protein 6)
- CCDC141 (coiled-coil domain containing 141)
- FEZF1 (FEZ family zinc finger 1)

Disease: Reduced bone mineral density
UMLS: C2674432
